# Charcot-Marie-Tooth disease axonal type 2S

Organism: Homo sapiens
Source: Rat Genome Database disease ontology annotations
Evidence codes: IAGP association of genotype and phenotype; ISS sequence or structural similarity

A Charcot-Marie-Tooth disease type 2 that has material basis in homozygous or compound heterozygous mutation in the IGHMBP2 gene on chromosome 11q13.

Genes annotated directly (1):
- IGHMBP2 (immunoglobulin mu DNA binding protein 2): IAGP from ClinVar; IAGP from OMIM; IAGP from ClinVar PMID:11528396; 15 more

Identifier: DOID:0110171
Synonyms: autosomal recessive axonal Charcot-Marie-Tooth type 2S; CHARCOT-MARIE-TOOTH DISEASE, AXONAL, AUTOSOMAL RECESSIVE, TYPE 2S; Charcot-Marie-Tooth disease type 2S; Charcot-Marie-Tooth neuropathy, type 2S; CMT2S
Parent terms: is a Charcot-Marie-Tooth disease type 2; is a autosomal recessive disease
